Organism: Homo sapiens
Source: Harmonizome dataset Reactome Pathways 2014
Set type: pathway

Genes (82):
- PSMB5 (proteasome 20S subunit beta 5)
- PPP2CB (protein phosphatase 2 catalytic subunit beta)
- PSMD7 (proteasome 26S subunit, non-ATPase 7)
- PPP2R5B (protein phosphatase 2 regulatory subunit B'beta)
- CTBP2 (C-terminal binding protein 2)
- PSMD6 (proteasome 26S subunit, non-ATPase 6)
- TCF7L1 (transcription factor 7 like 1)
- PSMD5 (proteasome 26S subunit, non-ATPase 5)
- PSMB3 (proteasome 20S subunit beta 3)
- PPP2R1B (protein phosphatase 2 scaffold subunit Abeta)
- PSMB11 (proteasome subunit beta 11)
- PSMC4 (proteasome 26S subunit, ATPase 4)
- CUL1 (cullin 1)
- PSMB7 (proteasome 20S subunit beta 7)
- PSMA3 (proteasome 20S subunit alpha 3)
- TLE1 (TLE family member 1, transcriptional corepressor)
- CTNNB1 (catenin beta 1)
- SKP1 (S-phase kinase associated protein 1)
- PSMD9 (proteasome 26S subunit, non-ATPase 9)
- PSMD4 (proteasome 26S subunit ubiquitin receptor, non-ATPase 4)
- RPS27A (ribosomal protein S27a)
- PPP2R5A (protein phosphatase 2 regulatory subunit B'alpha)
- PSME2 (proteasome activator subunit 2)
- TCF7 (transcription factor 7)
- PPP2R5D (protein phosphatase 2 regulatory subunit B'delta)
- PSMA7 (proteasome 20S subunit alpha 7)
- PSMA8 (proteasome 20S subunit alpha 8)
- LEF1 (lymphoid enhancer binding factor 1)
- AXIN2 (axin 2)
- PSMA2 (proteasome 20S subunit alpha 2)
- PSMB8 (proteasome 20S subunit beta 8)
- PSMD1 (proteasome 26S subunit, non-ATPase 1)
- UBB (ubiquitin B)
- PSMC6 (proteasome 26S subunit, ATPase 6)
- PSMB2 (proteasome 20S subunit beta 2)
- PSMB6 (proteasome 20S subunit beta 6)
- HDAC1 (histone deacetylase 1)
- PSMA6 (proteasome 20S subunit alpha 6)
- PSMD12 (proteasome 26S subunit, non-ATPase 12)
- PSMD2 (proteasome 26S subunit ubiquitin receptor, non-ATPase 2)
- PSMA4 (proteasome 20S subunit alpha 4)
- TLE2 (TLE family member 2, transcriptional corepressor)
- PSMB10 (proteasome 20S subunit beta 10)
- TLE5 (TLE family member 5, transcriptional modulator)
- PSMD14 (proteasome 26S subunit, non-ATPase 14)
- TLE4 (TLE family member 4, transcriptional corepressor)
- GSK3B (glycogen synthase kinase 3 beta)
- AMER1 (APC membrane recruitment protein 1)
- RBX1 (ring-box 1)
- PPP2R1A (protein phosphatase 2 scaffold subunit Aalpha)
- PSME3 (proteasome activator subunit 3)
- PSMF1 (proteasome inhibitor subunit 1)
- AXIN1 (axin 1)
- CTBP1 (C-terminal binding protein 1)
- PSMC5 (proteasome 26S subunit, ATPase 5)
- PSMC3 (proteasome 26S subunit, ATPase 3)
- PSMB1 (proteasome 20S subunit beta 1)
- PSMD8 (proteasome 26S subunit, non-ATPase 8)
- PPP2CA (protein phosphatase 2 catalytic subunit alpha)
- PSMC2 (proteasome 26S subunit, ATPase 2)
- PSMD10 (proteasome 26S subunit, non-ATPase 10)
- FRAT2 (FRAT regulator of Wnt signaling pathway 2)
- FRAT1 (FRAT regulator of Wnt signaling pathway 1)
- BTRC (beta-transducin repeat containing E3 ubiquitin protein ligase)
- TCF7L2 (transcription factor 7 like 2)
- PSMD3 (proteasome 26S subunit, non-ATPase 3)
- TLE3 (TLE family member 3, transcriptional corepressor)
- PPP2R5E (protein phosphatase 2 regulatory subunit B'epsilon)
- PSME4 (proteasome activator subunit 4)
- CSNK1A1 (casein kinase 1 alpha 1)
- UBC (ubiquitin C)
- PSMD11 (proteasome 26S subunit, non-ATPase 11)
- PSME1 (proteasome activator subunit 1)
- PSMD13 (proteasome 26S subunit, non-ATPase 13)
- PSMA1 (proteasome 20S subunit alpha 1)
- PPP2R5C (protein phosphatase 2 regulatory subunit B'gamma)
- PSMA5 (proteasome 20S subunit alpha 5)
- PSMB4 (proteasome 20S subunit beta 4)
- UBA52 (ubiquitin A-52 residue ribosomal protein fusion product 1)
- APC (APC regulator of Wnt signaling pathway)
- PSMC1 (proteasome 26S subunit, ATPase 1)
- PSMB9 (proteasome 20S subunit beta 9)

Set: T41 mutants of beta-catenin aren't phosphorylated
Link: http://www.reactome.org/PathwayBrowser/#/R-HSA-5358752
